# Molybdenum iModulon

Organism: Escherichia coli K-12 MG1655
Source: iModulonDB, dataset precise815
Method: independent component analysis of an RNA expression compendium
Expression variance explained: 0.07%

Member genes:
- modA (b0763): molybdate ABC transporter periplasmic binding protein [Inorganic ion transport and metabolism]
- modB (b0764): molybdate ABC transporter membrane subunit [Inorganic ion transport and metabolism]
- modC (b0765): molybdate ABC transporter ATP binding subunit [Inorganic ion transport and metabolism]
- yghW (b2998): DUF2623 domain-containing protein YghW [Function unknown]
- uhpT (b3666): hexose-6-phosphate:phosphate antiporter [Inorganic ion transport and metabolism]

Category: Metal Homeostasis
